# beta-mannosidase activity

Organism: Candida albicans SC5314
Source: Gene Ontology annotations
Aspect: molecular function
Evidence codes: IBA biological aspect of ancestor

Catalysis of the hydrolysis of terminal, non-reducing beta-D-mannose residues in beta-D-mannosides.

Genes annotated directly (1):
- CAALFM_CR02800CA (uncharacterized protein): enables, IBA

Identifier: GO:0004567
Parent terms: is a mannosidase activity
